De novo purine biosynthesis Homo sapiens P02738
Homo sapiens, Enrichr library Panther 2016

Set type: genes taking part in a curated pathway
Resource: http://www.pantherdb.org/pathway/

Genes (26):
- PFAS (phosphoribosylformylglycinamidine synthase)
- AK8 (adenylate kinase 8)
- NME6 (NME/NM23 nucleoside diphosphate kinase 6)
- GMPS (guanosine monophosphate synthase)
- AK5 (adenylate kinase 5)
- LOC100507855
- ATIC (5-aminoimidazole-4-carboxamide ribonucleotide formyltransferase/IMP cyclohydrolase)
- ADSL (adenylosuccinate lyase)
- RRM2B (ribonucleotide reductase regulatory TP53 inducible subunit M2B)
- ADSS2 (adenylosuccinate synthase 2)
- PPAT (phosphoribosyl pyrophosphate amidotransferase)
- RRM2 (ribonucleotide reductase regulatory subunit M2)
- NME4 (NME/NM23 nucleoside diphosphate kinase 4)
- AK1 (adenylate kinase 1)
- AK3 (adenylate kinase 3)
- GUK1 (guanylate kinase 1)
- ADSS1 (adenylosuccinate synthase 1)
- IMPDH2 (inosine monophosphate dehydrogenase 2)
- NME1 (NME/NM23 nucleoside diphosphate kinase 1)
- NME2 (NME/NM23 nucleoside diphosphate kinase 2)
- NME7 (NME/NM23 family member 7)
- NME5 (NME/NM23 family member 5)
- RRM1 (ribonucleotide reductase catalytic subunit M1)
- AK2 (adenylate kinase 2)
- NME3 (NME/NM23 nucleoside diphosphate kinase 3)
- GART (phosphoribosylglycinamide formyltransferase, phosphoribosylglycinamide synthetase, phosphoribosylaminoimidazole synthetase)
